fasciola cinereum
Mus musculus, Alliance of Genome Resources curated wild-type expression

Identifier: EMAPA:35339
Parent terms: part of allocortex
Aspect: anatomical structure

Genes expressed here (4):
- Avpr1b (arginine vasopressin receptor 1B): (TS28, knock-in reporter) PMID:31787886; (TS28, RNA in situ) PMID:31787886
- Epha5 (Eph receptor A5): (TS28, knock-in reporter) PMID:19326470; (TS27, knock-in reporter) PMID:19326470
- Gpr26 (G protein-coupled receptor 26): (TS28, RNA in situ) PMID:17363172
- Lrrc14 (leucine rich repeat containing 14): (TS28, RNA in situ) PMID:19720120
